# Chronic intestinal vascular insufficiency

Organism: Homo sapiens
Source: Enrichr library Jensen DISEASES
Set type: genes associated with a disease
Resource: http://diseases.jensenlab.org/

Genes (12):
ACSL5, ACSL6, ATP12A, DYNLL1, GPI, IMPA1, LINC-ROR, MED28, NCR3, SPAG7, TNIP1, WLS
